# mre11

Organism: Homo sapiens
Source: Harmonizome dataset GeneRIF Biological Term Annotations
Set type: biological term
Association: gene-biological term associations from literature-supported statements describing functions of genes
Measurement: association by literature curation

Genes (35):
BRCA1 PARP1 RBBP8 CDK2 MDC1 EBAG9 MRE11 RAD50 BTG2 ATR RPA1 H2AX TP53 CHEK1 NBN EXO1 RAD17 BTF3 ZNF423 FANCD2 NASP TERF1 RECQL5 CEP164 BRIP1
PRMT1 RAD51 BRCA2 WRN IL17A ATM XRCC6 KDM1A AKT1 CHEK2
